GO term: action potential
Species: Mus musculus
Database: Gene Ontology annotations
Description: A process in which membrane potential cycles through a depolarizing spike, triggered in response to depolarization above some threshold, followed by repolarization. This cycle is driven by the flow of ions through various voltage gated channels with different thresholds and ion specificities.
Identifier: GO:0001508
Parent terms: is a regulation of membrane potential
Child terms with annotated genes: neuronal action potential (47); cardiac muscle cell action potential (41); membrane depolarization during action potential (27); membrane repolarization during action potential (17); action potential propagation (13); action potential initiation (5); regulation of skeletal muscle contraction by action potential (1)
Aspect: biological process
Evidence codes: IBA biological aspect of ancestor; IDA direct assay; IEA electronic annotation; IGI genetic interaction; IMP mutant phenotype; ISO sequence orthology; ISS sequence or structural similarity

Genes annotated directly (25):
- Abcc8 (ATP-binding cassette, sub-family C member 8): acts upstream of or within, IMP PMID:23624089
- Abcc9 (ATP-binding cassette, sub-family C member 9): acts upstream of or within, IDA PMID:24037327; IMP PMID:24037327; IMP PMID:24648545; IMP PMID:30089727; 1 more
- Akap6 (A kinase anchor protein 6): involved in, IEA; ISO
- Cacna1g (calcium channel, voltage-dependent, T type, alpha 1G subunit): acts upstream of or within, IMP PMID:17761775
- Chrna4 (cholinergic receptor, nicotinic, alpha polypeptide 4): acts upstream of or within, IMP (occurs in CNS neuron (sensu Vertebrata); occurs in thalamus) PMID:10235262; IMP (occurs in serotonergic neuron; occurs in raphe magnus nucleus) PMID:10235262
- Chrnb2 (cholinergic receptor nicotinic beta 2 subunit): acts upstream of or within, IMP (occurs in CNS neuron (sensu Vertebrata); occurs in thalamus) PMID:10235262; IMP (occurs in serotonergic neuron; occurs in raphe magnus nucleus) PMID:10235262; IGI with Chrnb4 (occurs in neuron; occurs in superior cervical ganglion) PMID:10531434
- Chrnb4 (cholinergic receptor, nicotinic, beta polypeptide 4): acts upstream of or within, IGI with Chrnb2 (occurs in neuron; occurs in superior cervical ganglion) PMID:10531434
- Cln3 (CLN3 lysosomal/endosomal transmembrane protein, battenin): acts upstream of or within, IMP (occurs in optic nerve) PMID:16412658
- Gjd2 (gap junction protein, delta 2): acts upstream of or within, IMP (occurs in retinal ganglion cell; occurs in retina) PMID:15608630
- Glra1 (glycine receptor, alpha 1 subunit): acts upstream of or within, IMP (occurs in neuron; occurs in pre-botzinger complex) PMID:11742725; IMP (occurs in CNS neuron (sensu Vertebrata); occurs in pre-botzinger complex) PMID:16800867
- Gna11 (guanine nucleotide binding protein, alpha 11): acts upstream of or within, IDA PMID:10818132 | involved in, IBA
- Gnaq (guanine nucleotide binding protein, alpha q polypeptide): acts upstream of or within, IMP PMID:10818132
- Kcnb1 (potassium voltage gated channel, Shab-related subfamily, member 1): involved in, ISS; IBA; ISO; IEA
- Kcnc2 (potassium voltage gated channel, Shaw-related subfamily, member 2): acts upstream of or within, IMP PMID:17761775 | involved in, IBA
- Kcnd2 (potassium voltage-gated channel, Shal-related family, member 2): acts upstream of or within, IMP (occurs in cerebellar granule cell) PMID:20573902 | involved in, IBA; ISO; IEA
- Kcnj11 (potassium inwardly rectifying channel, subfamily J, member 11): acts upstream of or within, IGI with Kcnj8 PMID:16501027; IMP PMID:23624089 | involved in, IEA
- Kcnj8 (potassium inwardly-rectifying channel, subfamily J, member 8): acts upstream of or within, IGI with Kcnj11 PMID:16501027; IMP PMID:21984445; IMP PMID:24914196; IMP PMID:28928055; 1 more | involved in, IEA
- Kcnmb2 (potassium large conductance calcium-activated channel, subfamily M, beta member 2): involved in, IEA; ISO
- Kcnmb3 (potassium large conductance calcium-activated channel, subfamily M, beta member 3): involved in, IEA; ISO
- Kcnmb4 (potassium large conductance calcium-activated channel, subfamily M, beta member 4): involved in, ISS; IEA; ISO
- Kcnq2 (potassium voltage-gated channel, subfamily Q, member 2): acts upstream of or within, IDA PMID:14762142; IMP PMID:14762142; IMP PMID:24687876
- Ndp (Norrie disease (pseudoglioma) (human)): acts upstream of or within, IMP PMID:28575130; IMP PMID:9071226
- Scn11a (sodium channel, voltage-gated, type XI, alpha): involved in, IMP PMID:30395542
- Scn1a (sodium channel, voltage-gated, type I, alpha): acts upstream of or within, IMP (occurs in Purkinje cell; occurs in cerebellum Purkinje cell layer) PMID:17928448
- Usp53 (ubiquitin specific peptidase 53): acts upstream of or within, IMP PMID:26609154

Genes annotated directly: involved in, ISO (5):
Akap7, Scn8a, Grin2a, Grin2b, Kcnip2

Genes annotated directly: involved in, IBA (28):
Kcnd3 Kcna2 Kcna5 Gna15 Kcna10 Kcng4 Kcna3 Kcnc3 Kcnd1 Kcng1 Kcnv1 Kcna6 Kcnf1 Kcnq3 Kcns2 Kcna4 Kcna1 Kcng2 Kcnv2 Kcnc4 Gna14 Kcns1 Kcnb2 Kcng3 Kcna7
Kcns3 Kcnq1 Kcnc1

Further genes annotated to more specific terms (82):
Kcne4 Kcne3 Gpr88 Gper1 Scn1b Kcne2 Nrcam Kcnmb1 Myh14 Mtor Scn3b Kcnk4 Snta1 Drd1 Cldn19 Gja5 Atp1a2 Camk2d Kcnk2 Sod1 Kcnk16 Chrna7 Scn2b Nedd4l Pkp2
Cacna1c Asic5 Scn5a Gria1 Gpd1l Cacna1i Nup155 Slco1b2 Cacna1d Ntrk3 Ryr2 Scn2a Kcne5 Kcnh2 P2rx1 Sptbn4 Scn4b Scn4a Litchi P2rx7 Dpp6 Dlg1 Cacnb4 Kcnma1 Clcn1
Kcnn2 Scn9a Cacna2d1 Cacnb2 Pmp22 Ank2 Ywhah P2rx3 Cntnap2 Trpm4 Dcdc2a Scn3a Kcnj2 Ntrk2 P2rx4 Hcn4 Chrna1 Cntnap1 Kcnj5 Cav3 Kcne1 Dmd Grik2 Scn10a Bbs10
Npr2 Gprin3 Ank3 Hcn1 P2rx2 Cacna1h Fkbp1b
